Organism: Homo sapiens
Source: Harmonizome dataset Pathway Commons Protein-Protein Interactions
Set type: interacting protein
Association: protein-protein associations from low-throughput or high-throughput protein-protein interaction data
Measurement: association by data aggregation

Genes (29):
BAG2, CAPZB, CCT2, CCT3, CCT4, CCT5, CCT6A, CCT7, CCT8, CDCA4, DYNLL1, IER5, KLHL29, MYO9A, NRF1, PASK, PPP2CA, PPP2CB, PPP2R1A, PPP2R1B, PPP2R2B, SERTAD4, SKA1, SKA2, SKA3,
SUMO2, TCP1, YWHAG, ZBTB14

Set: ZBTB21
zinc finger and BTB domain containing 21.  (NCBI Entrez Gene Database, 49854)
Link: http://www.ncbi.nlm.nih.gov/gene/49854
